Organism: Homo sapiens
Source: GenCC gene-disease validity submissions

Genes (1):
- PROK2 (prokineticin 2): definitive (semidominant, ClinGen) PMID:12427552 PMID:12604792; strong (autosomal dominant, Labcorp Genetics (formerly Invitae)) PMID:17054399 PMID:18559922; strong (autosomal recessive, Labcorp Genetics (formerly Invitae)) PMID:121378 PMID:282872; strong (autosomal dominant, PanelApp Australia) PMID:17054399 PMID:17959774; 1 more

Disease: hypogonadotropic hypogonadism 4 with or without anosmia
Identifier: MONDO:0012528
